Olfactomedin domain containing  (OLFM)
Homo sapiens, HGNC gene groups

References: PMID:19554483.

Identifier: HGNC group 2314

Members (14):
ADGRL1, ADGRL2, ADGRL3, GLDN, MYOC, OLFM1, OLFM2, OLFM3, OLFM4, OLFM5P, OLFML1, OLFML2A, OLFML2B, OLFML3
